# scabellum

Organism: Drosophila melanogaster
Source: Alliance of Genome Resources curated wild-type expression

Proximal-most segment of the haltere.

Genes expressed here (3):
- ds (dachsous): (third instar larval stage, in situ reporter) PMID:7601355
- per (period): (adult stage, in situ reporter) PMID:19874792
- fru (fruitless): (adult stage, in situ reporter) PMID:15211467

Further genes annotated to more specific terms (2):
ato, Ten-m

Identifier: FBbt:00004786
Synonyms: haltere knob
Parent terms: is a appendage segment; part of haltere
Child terms with annotated genes: chordotonal organ of scabellum (2); ventral scabellar campaniform sensillum (1); dorsal scabellar campaniform sensillum (1)
